Organism: Homo sapiens
Source: Human Protein Atlas

Genes (208):
ACAP1, ADGRG5, ANO8, AOAH, APOBEC3H, ARHGAP25, ARHGAP30, ARHGAP45, ARHGAP9, ARHGEF1, ARRDC5, BCL11B, BTN2A2, C11orf21, CARD11, CARD9, CARMIL2, CCDC88B, CCL4, CCL5, CCR5, CCR6, CD1C, CD2, CD226,
CD244, CD247, CD27, CD37, CD3D, CD3E, CD3G, CD40LG, CD48, CD5, CD52, CD6, CD7, CD72, CD8A, CD8B, CD96, CEACAM21, CIITA, CRTAM, CST7, CTLA4, CTSW, CXCR3, CXCR4,
CXCR6, CYBA, CYTIP, DENND1C, DTHD1, FASLG, FCHO1, FCRL6, FGD3, FMNL1, FYB1, GBP5, GFI1, GPR132, GPR171, GPR174, GPR25, GPR55, GPRIN3, GZMA, GZMB, GZMH, GZMK, GZMM, HASPIN,
HEATR9, HLA-DOA, HLA-F, ICAM3, ICOS, IKZF3, IL12RB1, IL21R, IL2RB, IL2RG, IL7R, ITGA4, ITGAL, ITGB7, ITK, JAK3, JAML, KCNA3, KDM2B, KIF21B, KLHL6, KLRB1, KLRC1, KLRC2, KLRC3,
KLRC4, KLRD1, KLRK1, LCK, LILRB1, LIMD2, LTK, LY9, MAP4K1, MATK, MYO1G, NKG7, NLRC3, NLRC5, OXNAD1, P2RY10, PARP15, PARP8, PARVG, PATL2, PDCD1, PLAC8, PLCB2, PLD4, PNMA3,
PRDM1, PRF1, PRKCQ, PSMB9, PSTPIP1, PTPN22, PTPN7, PTPRC, PYHIN1, RAC2, RASAL3, RASGRP1, RGL4, RHOH, RNF166, RTP5, RUNX3, S1PR4, SAMD3, SAMD9, SCML4, SEPTIN1, SH2D1A, SHISAL2A, SIRPG,
SIT1, SKAP1, SLA2, SLAMF1, SLAMF6, SLAMF7, SLFN12L, SLFN14, SNAI3, SP140, SPN, SPNS3, SPOCK2, STAT2, STAT4, TAGAP, TBC1D10C, TBX21, TCF7, THEMIS, TIGIT, TLR10, TMC8, TMEM156, TRAC,
TRAF3IP3, TRAT1, TRAV29DV5, TRAV4, TRAV8-2, TRAV8-3, TRAV8-6, TRBC1, TRBC2, TRBJ2-7, TRBV10-3, TRBV19, TRBV2, TRBV20-1, TRBV23-1, TRBV27, TRBV29-1, TRBV5-1, TRBV6-3, TRBV6-5, TRBV7-2, TRBV7-9, TTC24, TXK, UBASH3A,
VAV1, WNT1, WNT10B, XCL1, XCL2, ZAP70, ZNF80, ZNF831

Gene class: Prostate - T-cells (cell type enriched in tissue)
